Organism: Homo sapiens
Source: Enrichr library DisGeNET
Set type: genes associated with a disease
Resource: https://www.disgenet.org

Genes (141):
- VEGFA (vascular endothelial growth factor A)
- SMAD7 (SMAD family member 7)
- RAB25 (RAB25, member RAS oncogene family)
- MSLN (mesothelin)
- FGF1 (fibroblast growth factor 1)
- IL6 (interleukin 6)
- STAT3 (signal transducer and activator of transcription 3)
- PROM1 (prominin 1)
- SOD2 (superoxide dismutase 2)
- VEGFC (vascular endothelial growth factor C)
- MIR17 (microRNA 17)
- MUC1 (mucin 1, cell surface associated)
- PDGFRB (platelet derived growth factor receptor beta)
- BCAR1 (BCAR1 scaffold protein, Cas family member)
- NRP2 (neuropilin 2)
- DCLK1 (doublecortin like kinase 1)
- NOS3 (nitric oxide synthase 3)
- SPRY4-IT1 (SPRY4 intronic transcript 1)
- MMP7 (matrix metallopeptidase 7)
- PTGS2 (prostaglandin-endoperoxide synthase 2)
- PTRH2 (peptidyl-tRNA hydrolase 2)
- BCL2 (BCL2 apoptosis regulator)
- PLAU (plasminogen activator, urokinase)
- MIR622 (microRNA 622)
- ANGPT1 (angiopoietin 1)
- COX8A (cytochrome c oxidase subunit 8A)
- SMAD4 (SMAD family member 4)
- TYMS (thymidylate synthetase)
- AIFM1 (apoptosis inducing factor mitochondria associated 1)
- HSP90AB1 (heat shock protein 90 alpha family class B member 1)
- CXCL12 (C-X-C motif chemokine ligand 12)
- ZNRD2 (zinc ribbon domain containing 2)
- GNL3 (G protein nucleolar 3)
- SHBG (sex hormone binding globulin)
- RNF180 (ring finger protein 180)
- PSMD9 (proteasome 26S subunit, non-ATPase 9)
- MUC6 (mucin 6, oligomeric mucus/gel-forming (gene/pseudogene))
- DCTN6 (dynactin subunit 6)
- MT1A (metallothionein 1A)
- HOTAIR (HOX transcript antisense RNA)
- TEK (TEK receptor tyrosine kinase)
- JAM3 (junctional adhesion molecule 3)
- MAPK3 (mitogen-activated protein kinase 3)
- CFTR (CF transmembrane conductance regulator)
- MUC5AC (mucin 5AC, oligomeric mucus/gel-forming)
- TMED7 (transmembrane p24 trafficking protein 7)
- MLH1 (mutL homolog 1)
- FLT4 (fms related receptor tyrosine kinase 4)
- PLXNB1 (plexin B1)
- MIR22 (microRNA 22)
- MUC2 (mucin 2, oligomeric mucus/gel-forming)
- CADM1 (cell adhesion molecule 1)
- CKAP4 (cytoskeleton associated protein 4)
- APLNR (apelin receptor)
- MIR34A (microRNA 34a)
- AQP3 (aquaporin 3 (Gill blood group))
- MMP1 (matrix metallopeptidase 1)
- KISS1 (KiSS-1 metastasis suppressor)
- FOXP1 (forkhead box P1)
- HIF1A (hypoxia inducible factor 1 subunit alpha)
- ANXA1 (annexin A1)
- KDR (kinase insert domain receptor)
- MSH2 (mutS homolog 2)
- MIR29B1 (microRNA 29b-1)
- MIRLET7C (microRNA let-7c)
- COX5A (cytochrome c oxidase subunit 5A)
- TSPAN31 (tetraspanin 31)
- PODXL (podocalyxin like)
- MTA1 (metastasis associated 1)
- FN1 (fibronectin 1)
- MIRLET7B (microRNA let-7b)
- TMED7-TICAM2 (TMED7-TICAM2 readthrough)
- CDKN2A (cyclin dependent kinase inhibitor 2A)
- FOXF1 (forkhead box F1)
- VAV3 (vav guanine nucleotide exchange factor 3)
- UCA1 (urothelial cancer associated 1)
- DAB2 (DAB adaptor protein 2)
- NANS (N-acetylneuraminate synthase)
- MT-CO2 (mitochondrially encoded cytochrome c oxidase II)
- CCL21 (C-C motif chemokine ligand 21)
- ERBB2 (erb-b2 receptor tyrosine kinase 2)
- SIX1 (SIX homeobox 1)
- BHLHE41 (basic helix-loop-helix family member e41)
- MMP9 (matrix metallopeptidase 9)
- IFI27 (interferon alpha inducible protein 27)
- MET (MET proto-oncogene, receptor tyrosine kinase)
- MIR422A (microRNA 422a)
- MICA (MHC class I polypeptide-related sequence A)
- DNMT3B (DNA methyltransferase 3 beta)
- P2RX7 (purinergic receptor P2X 7)
- NME1 (NME/NM23 nucleoside diphosphate kinase 1)
- ANGPTL4 (angiopoietin like 4)
- VEGFD (vascular endothelial growth factor D)
- MMP14 (matrix metallopeptidase 14)
- EDA (ectodysplasin A)
- CAPNS1 (calpain small subunit 1)
- F3 (coagulation factor III, tissue factor)
- TICAM2 (TIR domain containing adaptor molecule 2)
- RASSF2 (Ras association domain family member 2)
- CPOX (coproporphyrinogen oxidase)
- ING4 (inhibitor of growth family member 4)
- CXCR4 (C-X-C motif chemokine receptor 4)
- MMP3 (matrix metallopeptidase 3)
- TM7SF2 (transmembrane 7 superfamily member 2)
- HPSE (heparanase)
- FENDRR (FOXF1 adjacent non-coding developmental regulatory RNA)
- SERPINE1 (serpin family E member 1)
- NR1H4 (nuclear receptor subfamily 1 group H member 4)
- PTENP1 (phosphatase and tensin homolog pseudogene 1)
- EGR1 (early growth response 1)
- MIR509-3 (microRNA 509-3)
- CD82 (CD82 molecule)
- STC2 (stanniocalcin 2)
- EZR (ezrin)
- CD44 (CD44 molecule (IN blood group))
- ESR1 (estrogen receptor 1)
- CCR7 (C-C motif chemokine receptor 7)
- ARTN (artemin)
- TSHR (thyroid stimulating hormone receptor)
- TNF (tumor necrosis factor)
- SFN (stratifin)
- MIR29B2 (microRNA 29b-2)
- LRG1 (leucine rich alpha-2-glycoprotein 1)
- MVD (mevalonate diphosphate decarboxylase)
- MIR183 (microRNA 183)
- CDH17 (cadherin 17)
- PGR (progesterone receptor)
- MAP3K1 (mitogen-activated protein kinase kinase kinase 1)
- COL4A3 (collagen type IV alpha 3 chain)
- TGFB1 (transforming growth factor beta 1)
- ICAM1 (intercellular adhesion molecule 1)
- GDNF (glial cell derived neurotrophic factor)
- MIR100 (microRNA 100)
- HGF (hepatocyte growth factor)
- MUC4 (mucin 4, cell surface associated)
- CDH1 (cadherin 1)
- PDPN (podoplanin)
- CRYAB (crystallin alpha B)
- TCP1 (t-complex 1)
- EGFR (epidermal growth factor receptor)
- ANGPT2 (angiopoietin 2)

Gene set: Lymphatic Metastasis
